# cation transmembrane transport (GO:0098655)

Organism: Caenorhabditis elegans
Source: WormEnrichr library GO Biological Process 2018
Set type: genes annotated to a Gene Ontology biological process

Genes (16):
acr-2, acr-3, amt-1, amt-2, amt-3, amt-4, F41E7.2, lev-1, pezo-1, rhr-1, rhr-2, slc-9B.1, slc-9B.2, tax-2, tax-4, unc-38
